# portion

Organism: Homo sapiens
Source: Harmonizome dataset GeneRIF Biological Term Annotations
Set type: biological term
Association: gene-biological term associations from literature-supported statements describing functions of genes
Measurement: association by literature curation

Genes (240):
ACTN4, ADAMTS13, ADIPOQ, ADORA2A, AGTR1, ALK, ANGPT2, ANXA1, APEX1, APOC2, APOC3, APP, APPL1, ARL4D, ARPC2, AVP, BAX, BCL6, BLOC1S2, BMPR2, BNIP3, BRAF, C1QBP, CA9, CALCR,
CASR, CBFB, CBY1, CCK, CCNT1, CD44, CDC45, CDH1, CDK9, CDKL5, CEMIP, CFHR1, CFHR3, CFTR, CGA, CGB3, CHGA, CHRNA7, CKM, CLCN5, CNR1, CNTF, CREBBP, CRYGD, CSF2RA,
CTSW, CXCR3, CXCR4, DDIT3, DLC1, DMD, DRD2, DSPP, DTNBP1, DVL1, E2F1, EDC4, EDNRB, EGFR, EP300, EPB41, EPB42, ERCC5, F8, FASN, FAU, FBN1, FBN2, FCAMR, FCER1A,
FGF8, FGFR1, FOXF1, FOXP3, FSHR, GCLC, GCRG224, GDNF, GJA1, GJB2, GJB6, GLRA1, GMEB1, GOLGA4, GPR55, GRIK1, GSK3B, GSTP1, GUCA1A, HBA1, HCFC1, HEPH, HIF1A, HOXA9, HSP90AB1,
HTRA2, HTT, IAPP, IDH1, IFI44L, IL17A, INS, ITGB3, KCNH2, KCNK3, KCNK9, KCNQ1, KIT, KL, KRAS, LAMA2, LAMP1, LAPTM4B, LAT, LDLR, LEP, LEPR, LGR5, LMO4, LPA,
LRP6, MAML2, MAPK8, MARF1, MC4R, MDM2, MECP2, MEN1, MGMT, MMP13, MMP14, MTDH, MYBPC1, MYBPC3, MYH10, MYH9, MYOM1, MYOM2, NANOG, NDUFS4, NDUFS6, NOS2, NRXN1, NUDT6, NUMA1,
NUP98, OGT, ORAI1, PARK7, PCDH10, PHGDH, PIK3CA, PIK3R1, PINK1, PITX2, PKD1, PLCG1, PODXL, POT1, POU5F1, PRL, PRNP, PTGS2, PTH, PTH1R, PTPN22, PTPRS, PTTG1, RAMP1, RAMP2,
RAMP3, RB1, RECQL4, RGS3, RN7SK, RPSA, RUNX1, RUNX3, SACK1H, SHARPIN, SLBP, SLC16A7, SLC17A8, SLC2A1, SLC2A5, SLC4A1, SLC6A4, SNCA, SNTN, SOCS1, SOX2, SPP1, SRD5A2, ST14, STIM1,
STING1, STX1A, SVIP, TARDBP, TBP, TCF3, TERF1, TERF2, TF, TFRC, TGM2, TH, THBS1, THOC5, THOC7, THPO, TLR2, TMEFF2, TNF, TNFRSF13C, TNFRSF14, TNFRSF8, TNNC1, TNNI3, TP53,
TP73, TRAF6, TRAPPC2, TRIB3, TRPC6, TRPV1, TSHB, TSHR, TTN, UGT1A6, VANGL1, WASH6P, XAF1, XIAP, YWHAQ
